# Barrett's esophagus

Organism: Rattus norvegicus
Source: Alliance of Genome Resources disease annotations
Evidence codes: IEA electronic annotation; IEP expression pattern; IMP mutant phenotype

An esophageal disease characterized by a change of normal esophageal squamous epithelium to a columnar and intestinal-type epithelium.

Associated genes (26):
- Becn1 (beclin 1): marker, IEP PMID:22301112 | marker via orthology, IEA based on BECN1 (Hsa)
- Foxp1 (forkhead box P1): implicated via orthology, IEA based on FOXP1 (Hsa)
- Mmp1 (matrix metallopeptidase 1): implicated via orthology, IEA based on MMP1 (Hsa)
- Cdkn1a (cyclin-dependent kinase inhibitor 1A): marker via orthology, IEA based on CDKN1A (Hsa)
- B3gat2 (beta-1,3-glucuronyltransferase 2): implicated via orthology, IEA based on B3GAT2 (Hsa)
- Vsig10l (V-set and immunoglobulin domain containing 10 like): implicated via orthology, IEA based on Vsig10l (Mmu)
- Ascc1 (activating signal cointegrator 1 complex subunit 1): implicated via orthology, IEA based on ASCC1 (Hsa)
- Msr1 (macrophage scavenger receptor 1): implicated via orthology, IEA based on MSR1 (Hsa)
- Mki67 (marker of proliferation Ki-67): marker via orthology, IEA based on MKI67 (Hsa)
- Cthrc1 (collagen triple helix repeat containing 1): implicated via orthology, IEA based on CTHRC1 (Hsa)
- Ptges (prostaglandin E synthase): marker, IEP PMID:14684572
- Fas (Fas cell surface death receptor): marker via orthology, IEA based on FAS (Hsa)
- Igfbp3 (insulin-like growth factor binding protein 3): marker via orthology, IEA based on IGFBP3 (Hsa)
- Gpx7 (glutathione peroxidase 7): implicated via orthology, IEA based on GPX7 (Hsa)
- Gpx3 (glutathione peroxidase 3): implicated via orthology, IEA based on GPX3 (Hsa)
- Vdr (vitamin D receptor): implicated via orthology, IEA based on VDR (Hsa)
- Rad21 (RAD21 cohesin complex component): implicated via orthology, IEA based on RAD21 (Hsa)
- Mmp1b (matrix metallopeptidase 1b (interstitial collagenase)): implicated via orthology, IEA based on MMP1 (Hsa)
- Bmp4 (bone morphogenetic protein 4): marker, IEP PMID:17570215 | marker via orthology, IEA based on BMP4 (Hsa)
- Ptgs2 (prostaglandin-endoperoxide synthase 2): marker via orthology, IEA based on PTGS2 (Hsa) | implicated, IMP PMID:17675820
- Gata6 (GATA binding protein 6): marker via orthology, IEA based on GATA6 (Hsa)
- Smo (smoothened, frizzled class receptor): implicated, IMP PMID:23108119
- Mir223 (microRNA 223): marker via orthology, IEA based on MIR223 (Hsa)
- Cdx2 (caudal type homeo box 2): marker via orthology, IEA based on CDX2 (Hsa)
- Muc2 (mucin 2, oligomeric mucus/gel-forming): marker via orthology, IEA based on MUC2 (Hsa)
- Mmp12 (matrix metallopeptidase 12): implicated via orthology, IEA based on MMP12 (Hsa)

Identifier: DOID:9206
Synonyms: Barrett's esophagus with esophagitis; Barrett's oesophagus; Barrett's Syndrome; Barrett's ulcer of esophagus; Barrett epithelium; Barrett esophagus
Parent terms: is a esophageal disease; is a Digestive System Abnormalities
